Cyclizine H1-Antihistamine Action
Rattus norvegicus, PathWhiz, Enrichment Map gene sets

Identifier: PW059857
Note: members projected from human orthologs

Genes (7):
Gnaq, Gnb1, Hrh1, Itpr1, Nfkb1, Plcb1, Prkcb
